OTUD4 (Homo sapiens): relations recorded in curated interaction databases

OTUD4 interacts with ADARB1 (BioGRID) [PMID 31138677]; ADM5 (BioGRID) [PMID 31138677]; AGBL1 (BioGRID) [PMID 29395067]; AGO2 (BioGRID) [PMID 29395067]; AGO3 (IntAct/BioGRID) [PMID 19167051, 29395067]; ALG13 (BioGRID) [PMID 29395067]; ALKBH2 (BioGRID) [PMID 25944111]; ALKBH3 (BioGRID) [PMID 25944111]; ANKRD17 (BioGRID) [PMID 29395067]; ATG12 (IntAct/BioGRID) [PMID 17353931]; ATXN2 (BioGRID) [PMID 29395067]; BAG2 (BioGRID) [PMID 33961781]; BAG5 (IntAct/BioGRID) [PMID 19615732]; BAP1 (BioGRID) [PMID 35446349]; BMI1 (IntAct) [PMID 34316702]; BRF2 (IntAct/BioGRID) [PMID 17353931]; C1QTNF8 (BioGRID) [PMID 33961781]; C2CD5 (BioGRID) [PMID 29395067]; CABLES1 (BioGRID) [PMID 29395067]; CACYBP (BioGRID) [PMID 29395067]; CAPRIN1 (BioGRID) [PMID 29395067]; CCNF (BioGRID) [PMID 36114006]; CDCA5 (BioGRID) [PMID 31010829]; CDK5RAP3 (IntAct) [PMID 17353931]; CELF1 (BioGRID) [PMID 29395067].
OTUD4 interacts with CEP85 (BioGRID) [PMID 29395067]; CFAP141 (BioGRID) [PMID 33961781]; CFTR (IntAct) [PMID 36012204]; CIC (BioGRID) [PMID 29844126]; CKAP2 (BioGRID) [PMID 33961781]; CLEC11A (BioGRID) [PMID 33961781]; CLEC3B (IntAct/BioGRID) [PMID 17353931]; CNOT9 (BioGRID) [PMID 29395067]; CPEB1 (IntAct/BioGRID) [PMID 35140242]; CPEB4 (BioGRID) [PMID 29395067]; CRY2 (BioGRID) [PMID 33961781]; CSDE1 (BioGRID) [PMID 29395067]; CTBP1 (IntAct) [PMID 31041561]; CYLD (BioGRID) [PMID 27591049]; DAZ2 (BioGRID) [PMID 33961781]; DAZL (BioGRID) [PMID 29395067]; DCAF4 (BioGRID) [PMID 37689310]; DDX3X (BioGRID) [PMID 29395067]; DDX55 (BioGRID) [PMID 33961781]; DNAJB1 (IntAct/BioGRID) [PMID 19615732]; DOK2 (IntAct/BioGRID) [PMID 31980649]; DSG1 (IntAct/BioGRID) [PMID 19615732]; DUSP10 (IntAct/BioGRID) [PMID 27880917]; EGLN3 (BioGRID) [PMID 26972000]; EIF3E (BioGRID) [PMID 31138677].
OTUD4 interacts with EIF4ENIF1 (BioGRID) [PMID 29395067]; ELAVL2 (BioGRID) [PMID 31138677]; ELK4 (IntAct/BioGRID) [PMID 31980649]; ENTREP1 (IntAct) [PMID 34927784]; EPB41L5 (BioGRID) [PMID 33961781]; ESR1 (IntAct/BioGRID) [PMID 31527615, 33731348]; ESR2 (BioGRID) [PMID 29509190]; EXOSC8 (IntAct/BioGRID) [PMID 25416956, 32296183]; FAM120C (BioGRID) [PMID 29395067]; FAM241B (BioGRID) [PMID 31138677]; FAN1 (IntAct/BioGRID) [PMID 27880917]; FBL (IntAct/BioGRID) [PMID 29568061, 34079125]; FBP1 (BioGRID) [PMID 32041737]; FBXW7 (BioGRID) [PMID 33658012]; FLII (BioGRID) [PMID 34060252]; FLNC (IntAct/BioGRID) [PMID 19615732]; FMNL1 (BioGRID) [PMID 23182705]; FMR1 (BioGRID) [PMID 29395067]; FUBP3 (BioGRID) [PMID 29395067]; FXR1 (BioGRID) [PMID 29395067]; FXR2 (IntAct/BioGRID) [PMID 19615732, 29395067]; G3BP1 (BioGRID) [PMID 29395067, 31138677]; G3BP2 (BioGRID) [PMID 29395067]; GALK1 (IntAct/BioGRID) [PMID 19615732]; GAR1 (IntAct/BioGRID) [PMID 26496610].
OTUD4 interacts with GLA (IntAct/BioGRID) [PMID 19615732]; GLE1 (BioGRID) [PMID 29395067]; GLI3 (IntAct/BioGRID) [PMID 35140242]; GNL2 (BioGRID) [PMID 33961781]; GPHN (IntAct/BioGRID) [PMID 19615732]; GRK5 (BioGRID) [PMID 22952844]; GSDME (BioGRID) [PMID 36411454]; GTPBP1 (BioGRID) [PMID 29395067]; H3C1 (BioGRID) [PMID 26527279]; H3C10 (BioGRID) [PMID 26527279]; H3C11 (BioGRID) [PMID 26527279]; H3C12 (BioGRID) [PMID 26527279]; H3C2 (BioGRID) [PMID 26527279]; H3C3 (BioGRID) [PMID 26527279]; H3C4 (BioGRID) [PMID 26527279]; H3C6 (BioGRID) [PMID 26527279]; H3C7 (BioGRID) [PMID 26527279]; H3C8 (BioGRID) [PMID 26527279]; HAPSTR1 (BioGRID) [PMID 35776542]; HELZ (BioGRID) [PMID 29395067]; HRNR (IntAct) [PMID 19615732]; HSF2 (IntAct/BioGRID) [PMID 26496610]; HSPA5 (BioGRID) [PMID 36042349]; HTRA4 (IntAct/BioGRID) [PMID 28514442, 33961781]; IFI16 (BioGRID) [PMID 31665637].
OTUD4 interacts with IGF2BP1 (BioGRID) [PMID 29395067]; IGF2BP2 (BioGRID) [PMID 29395067]; IGF2BP3 (BioGRID) [PMID 31138677]; ILK (IntAct/BioGRID) [PMID 17353931]; IQCN (IntAct/BioGRID) [PMID 28514442, 33961781]; KCNK3 (IntAct) [PMID 36012204]; KDF1 (BioGRID) [PMID 32239614]; KIF23 (BioGRID) [PMID 31586073]; KLHDC8B (BioGRID) [PMID 31138677]; KRT31 (IntAct/BioGRID) [PMID 19615732]; KRT33B (IntAct/BioGRID) [PMID 19615732]; KRT36 (IntAct/BioGRID) [PMID 19615732]; KRT8 (IntAct/BioGRID) [PMID 19615732]; KRT85 (IntAct/BioGRID) [PMID 19615732]; KRTAP19-7 (BioGRID) [PMID 33961781]; KRTAP6-1 (BioGRID) [PMID 33961781]; LARP4B (BioGRID) [PMID 29395067]; LATS1 (BioGRID) [PMID 35941108]; LBH (BioGRID) [PMID 33961781]; LGI3 (BioGRID) [PMID 31138677]; LHX6 (BioGRID) [PMID 26186194, 33961781]; LINC02910 (BioGRID) [PMID 33961781]; LRRK2 (IntAct) [PMID 31046837]; LSM12 (BioGRID) [PMID 29395067]; LSM14A (BioGRID) [PMID 29395067].
OTUD4 interacts with LTN1 (BioGRID) [PMID 29540532]; MAPK7 (IntAct/BioGRID) [PMID 31980649]; MARCHF5 (BioGRID) [PMID 34964862]; MAVS (BioGRID) [PMID 30410068]; MEX3B (BioGRID) [PMID 29395067]; MKRN2 (BioGRID) [PMID 29395067]; MOG (IntAct/BioGRID) [PMID 19615732]; MOV10 (BioGRID) [PMID 29395067]; MYC (IntAct) [PMID 21150319]; MYCBP (IntAct/BioGRID) [PMID 19615732, 29395067, 33961781]; NAF1 (IntAct/BioGRID) [PMID 26496610]; NEK4 (IntAct/BioGRID) [PMID 25798074]; NMD3 (IntAct/BioGRID) [PMID 19615732]; NPEPPS (IntAct/BioGRID) [PMID 19615732]; NR3C1 (BioGRID) [PMID 31182584]; NUDC (BioGRID) [PMID 29395067]; NUDCD3 (BioGRID) [PMID 29395067]; NUFIP2 (BioGRID) [PMID 29395067]; OAT (IntAct/BioGRID) [PMID 19615732]; OBSL1 (BioGRID) [PMID 29395067]; ODAPH (IntAct/BioGRID) [PMID 28514442]; OR4D5 (BioGRID) [PMID 31138677]; OTUD3 (BioGRID) [PMID 31266968]; PABPC1 (BioGRID) [PMID 29395067]; PAGE4 (BioGRID) [PMID 32698014].
OTUD4 interacts with PARP1 (BioGRID) [PMID 35013556]; PARP11 (BioGRID) [PMID 19615732]; PATL1 (BioGRID) [PMID 29395067]; PCBP1 (BioGRID) [PMID 27684187]; PCGF1 (IntAct/BioGRID) [PMID 27505670]; PDS5A (BioGRID) [PMID 31010829]; PLEKHA4 (BioGRID) [PMID 31091453]; PPIC (BioGRID) [PMID 33961781]; PPP4C (BioGRID) [PMID 31138677]; PRMT1 (BioGRID) [PMID 34728620]; PRPF4 (IntAct/BioGRID) [PMID 26496610]; PRR5 (IntAct) [PMID 17461779]; PRRC2A (BioGRID) [PMID 29395067]; PRRC2B (BioGRID) [PMID 29395067]; PRRC2C (BioGRID) [PMID 29395067]; PRSS55 (BioGRID) [PMID 31138677]; PSENEN (BioGRID) [PMID 33961781]; PSMC6 (BioGRID) [PMID 31138677]; PSME3 (BioGRID) [PMID 31138677]; PTBP3 (IntAct) [PMID 22575643]; PUM1 (BioGRID) [PMID 29395067]; PUM2 (BioGRID) [PMID 29395067]; R3HDM1 (BioGRID) [PMID 29395067]; R3HDM2 (BioGRID) [PMID 29395067]; RAF1 (BioGRID) [PMID 36244648].
OTUD4 interacts with RBFOX2 (BioGRID) [PMID 26186194]; RBM47 (BioGRID) [PMID 29395067]; RBMS1 (BioGRID) [PMID 29395067]; RC3H1 (BioGRID) [PMID 26170170, 29395067, 30209976]; RC3H2 (BioGRID) [PMID 29395067, 30209976]; REL (IntAct/BioGRID) [PMID 25416956]; RIN1 (IntAct/BioGRID) [PMID 31980649]; RNF214 (BioGRID) [PMID 29395067]; RNF31 (BioGRID) [PMID 27545878]; RPL17 (BioGRID) [PMID 33961781]; RPS20 (BioGRID) [PMID 34079125]; RPTN (BioGRID) [PMID 19615732]; RUNX1T1 (IntAct/BioGRID) [PMID 17353931]; RUSF1 (BioGRID) [PMID 33961781]; SEC63 (BioGRID) [PMID 29395067]; SECISBP2 (BioGRID) [PMID 29395067]; SERBP1 (BioGRID) [PMID 34079125]; SMAP2 (BioGRID) [PMID 29395067]; SMC1A (BioGRID) [PMID 31010829]; SMC3 (BioGRID) [PMID 31010829]; SMG5 (BioGRID) [PMID 29395067]; SMG7 (BioGRID) [PMID 29395067]; SMN1 (BioGRID) [PMID 31138677]; SMN2 (BioGRID) [PMID 31138677]; SNAI1 (BioGRID) [PMID 31911859].
OTUD4 interacts with SNX27 (BioGRID) [PMID 34315543]; SP8 (BioGRID) [PMID 31138677]; SPCS1 (BioGRID) [PMID 33961781]; SPDL1 (BioGRID) [PMID 30258100]; ST13 (BioGRID) [PMID 29395067]; STAT1 (IntAct/BioGRID) [PMID 25416956]; STAU1 (BioGRID) [PMID 36232890]; STIP1 (BioGRID) [PMID 29395067]; SYNCRIP (BioGRID) [PMID 29395067]; TAFA3 (BioGRID) [PMID 33961781]; TCF4 (IntAct/BioGRID) [PMID 25416956]; TDRD3 (BioGRID) [PMID 29395067]; TIA1 (BioGRID) [PMID 29395067]; TIAL1 (BioGRID) [PMID 31138677]; TIPARP (BioGRID) [PMID 35439318]; TLE2 (BioGRID) [PMID 37689310]; TLE3 (BioGRID) [PMID 37689310]; TMBIM4 (IntAct) [PMID 17353931]; TNRC6A (BioGRID) [PMID 29395067]; TNRC6B (BioGRID) [PMID 29395067]; TOP3B (BioGRID) [PMID 29395067]; TPTE2 (IntAct/BioGRID) [PMID 27880917]; TRA2B (BioGRID) [PMID 31138677]; TRAF1 (IntAct/BioGRID) [PMID 25996949, 28514442, 33961781]; TRIM56 (BioGRID) [PMID 29395067].
OTUD4 interacts with TRIM67 (BioGRID) [PMID 36215168]; TSPYL6 (IntAct/BioGRID) [PMID 28514442]; TTC31 (BioGRID) [PMID 29395067]; TUBA1A (IntAct/BioGRID) [PMID 19615732]; TUBB (BioGRID) [PMID 31138677]; TUBB3 (BioGRID) [PMID 29395067]; TUT4 (BioGRID) [PMID 29395067]; UBAP2L (BioGRID) [PMID 29395067]; UBC (BioGRID) [PMID 23827681, 25944111, 28190767, 29576527]; UFL1 (BioGRID) [PMID 32807901]; UNK (BioGRID) [PMID 29395067]; UPF1 (BioGRID) [PMID 29395067]; USP10 (BioGRID) [PMID 32382008]; USP7 (BioGRID) [PMID 25944111]; USP9X (BioGRID) [PMID 25944111]; VDR (IntAct/BioGRID) [PMID 32296183]; VTN (IntAct/BioGRID) [PMID 28514442, 33961781]; WAPL (BioGRID) [PMID 31010829]; WBP2NL (IntAct/BioGRID) [PMID 26186194, 28514442, 33961781]; WDR5 (BioGRID) [PMID 31138677]; XPO1 (BioGRID) [PMID 26673895]; XRN1 (BioGRID) [PMID 29395067]; YTHDF1 (BioGRID) [PMID 29395067]; YTHDF2 (BioGRID) [PMID 29395067]; YTHDF3 (BioGRID) [PMID 29395067].
OTUD4 interacts with ZBTB49 (BioGRID) [PMID 33961781]; ZC3H7A (BioGRID) [PMID 29395067]; ZC3HAV1 (BioGRID) [PMID 29395067]; ZCCHC2 (BioGRID) [PMID 29395067]; ZFP36 (BioGRID) [PMID 29395067]; ZFP36L2 (BioGRID) [PMID 29449217]; ZNF598 (BioGRID) [PMID 28685749]; ZNF655 (IntAct/BioGRID) [PMID 32296183]; ZRANB1 (BioGRID) [PMID 35944360].